SUPT3H (Homo sapiens): relations recorded in curated interaction databases

SUPT3H interacts with AK6 (HPRD) [PMID 9674425, 11406595, 11564863, 12601814]; ATXN7 (IntAct/BioGRID) [PMID 15932940, 16494529, 18206972, 24981860]; ATXN7L2 (BioGRID) [PMID 24981860]; ATXN7L3 (IntAct/BioGRID) [PMID 18206972, 24981860, 26186194, 27601583, 28514442, 33961781]; BRCA2 (BioGRID) [PMID 27433848]; CCL3 (BioGRID) [PMID 33961781]; DDB1 (BioGRID) [PMID 11564863]; DDB2 (BioGRID/HPRD) [PMID 11564863]; DR1 (BioGRID) [PMID 24981860]; EDC4 (BioGRID) [PMID 24981860]; ENY2 (BioGRID) [PMID 24981860]; ESR1 (IntAct/BioGRID) [PMID 31527615]; ESR2 (BioGRID) [PMID 29509190]; H3-4 (BioGRID) [PMID 20850016]; H4C1 (BioGRID) [PMID 30804502]; H4C11 (BioGRID) [PMID 30804502]; H4C12 (BioGRID) [PMID 30804502]; H4C13 (BioGRID) [PMID 30804502]; H4C14 (BioGRID) [PMID 30804502]; H4C15 (BioGRID) [PMID 30804502]; H4C16 (BioGRID) [PMID 30804502]; H4C2 (BioGRID) [PMID 30804502]; H4C3 (BioGRID) [PMID 30804502]; H4C4 (BioGRID) [PMID 30804502]; H4C5 (BioGRID) [PMID 30804502].
SUPT3H interacts with H4C6 (BioGRID) [PMID 30804502]; H4C8 (BioGRID) [PMID 30804502]; H4C9 (BioGRID) [PMID 30804502]; HNF4A (BIND) [PMID 14988562]; KAT14 (BioGRID) [PMID 24981860]; KAT2A (IntAct/DIP/BioGRID/HPRD) [PMID 10373431, 11406595, 11564863, 12660246, 17967894, 20946988 and 3 more]; KAT2B (IntAct/BioGRID/HPRD) [PMID 9674425, 9885574, 10373431, 11564863, 12601814, 18838386 and 2 more]; KLF6 (IntAct/BioGRID) [PMID 35140242]; KPNA1 (BioGRID) [PMID 33961781]; MAX (BIND/DIP) [PMID 12660246, 12808131]; MBIP (BioGRID) [PMID 24981860]; MED1 (BioGRID) [PMID 17967894]; MED12 (BioGRID) [PMID 17967894]; MED13 (BioGRID) [PMID 17967894]; MED16 (BioGRID) [PMID 17967894]; MED17 (BioGRID) [PMID 17967894]; MYC (IntAct/DIP/BioGRID/HPRD) [PMID 12660246, 17967894, 30415952, 35140242]; NOTCH2 (BioGRID) [PMID 33961781]; PYGO2 (BioGRID) [PMID 20937768]; SAP130 (BioGRID) [PMID 23044487]; SEC61B (HPRD) [PMID 11564863]; SF3B3 (BioGRID/HPRD) [PMID 11406595, 11564863, 12601814, 35271311]; SF3B5 (BioGRID) [PMID 35271311]; SGF29 (IntAct/BioGRID) [PMID 18838386, 23044487, 24981860, 26186194, 26496610, 28514442 and 1 more]; SUPT20H (BioGRID) [PMID 18838386, 24981860, 33961781].
SUPT3H interacts with SUPT7L (BioGRID/HPRD) [PMID 11564863, 17967894, 23044487, 24981860]; TADA1 (BioGRID/HPRD) [PMID 11564863, 23044487, 24981860, 33961781]; TADA2A (BioGRID/HPRD) [PMID 9674425, 10373431, 23044487, 24981860]; TADA2B (IntAct/BioGRID) [PMID 18838386, 24981860, 26186194, 28514442, 33961781]; TADA3 (IntAct/BioGRID/HPRD) [PMID 9674425, 10373431, 11406595, 11564863, 18838386, 23044487 and 4 more]; TAF1 (HPRD) [PMID 11564863]; TAF10 (IntAct/BioGRID/HPRD) [PMID 9674425, 10373431, 11406595, 11564863, 17375202, 19114550 and 1 more]; TAF12 (BioGRID/HPRD) [PMID 9674425, 11406595, 11564863, 12601814, 18838386, 24981860 and 2 more]; TAF2 (IntAct/HPRD) [PMID 10373431, 11406595, 11564863, 12601814]; TAF4 (IntAct/BioGRID/HPRD) [PMID 10373431, 11406595, 11564863, 12601814]; TAF5 (IntAct/BioGRID/HPRD) [PMID 10373431, 11406595, 11564863, 12601814]; TAF5L (IntAct/BioGRID/HPRD) [PMID 9674425, 10373431, 11406595, 11564863, 12601814, 24981860 and 2 more]; TAF6 (HPRD) [PMID 11406595, 11564863, 12601814]; TAF6L (IntAct/BioGRID/HPRD) [PMID 9674425, 11406595, 11564863, 12601814, 24981860, 28514442 and 1 more]; TAF7 (HPRD) [PMID 11564863]; TAF9 (BioGRID/HPRD) [PMID 9674425, 11406595, 11564863, 12601814, 17967894, 24981860]; TAF9B (BioGRID) [PMID 24981860]; TBP (HPRD) [PMID 11564863]; TCF3 (BioGRID) [PMID 23044487]; TERF2IP (BioGRID) [PMID 34079125]; TP53 (BioGRID) [PMID 18250150]; TRIM25 (BioGRID) [PMID 29117863]; TRRAP (IntAct/BioGRID/HPRD) [PMID 10373431, 11406595, 11564863, 12601814, 18838386, 23044487 and 3 more]; USP22 (IntAct/BioGRID) [PMID 18206972, 18838386, 19615732, 24981860, 35271311]; USP27X (BioGRID) [PMID 24981860].
SUPT3H interacts with WDR37 (BioGRID) [PMID 24981860]; YEATS2 (BioGRID) [PMID 24981860]; ZNRD2 (IntAct/BioGRID) [PMID 28514442, 33961781]; ZZZ3 (BioGRID) [PMID 24981860].
SUPT3H is affected by zinc atom (IntAct) [PMID 9603525, 10373431, 10591645, 11406595, 11564863, 14681455 and 12 more].
SUPT3H is in a complex with ADA (CORUM) [PMID 26468280]; ATXN7 (IntAct/CORUM) [PMID 9603525, 10373431, 10591645, 11406595, 11564863, 12601814 and 15 more]; ATXN7L1 (CORUM) [PMID 26468280]; ATXN7L2 (CORUM) [PMID 26468280]; ATXN7L3 (IntAct/CORUM) [PMID 9603525, 10373431, 10591645, 11406595, 11564863, 14681455 and 14 more]; BRCA1 (CORUM) [PMID 16260778]; ENY2 (IntAct/CORUM) [PMID 9603525, 10373431, 10591645, 11406595, 11564863, 14681455 and 13 more]; KAT2A (IntAct/CORUM) [PMID 9603525, 9726987, 10373431, 10591645, 11406595, 11564863 and 18 more]; KAT2B (IntAct/CORUM) [PMID 9674425, 9880483, 9885574, 10637607, 11564863, 14681455 and 13 more]; MSH2 (CORUM) [PMID 16260778]; MSH6 (CORUM) [PMID 16260778]; SAP130 (CORUM) [PMID 18838386]; SF3B3 (IntAct/CORUM) [PMID 9603525, 10373431, 10591645, 11564863, 12601814, 14681455 and 13 more]; SF3B5 (IntAct) [PMID 11564863, 14681455, 15115762, 18206972, 18250150, 18936164 and 8 more]; SGF29 (IntAct/CORUM) [PMID 11564863, 14681455, 15115762, 18206972, 18250150, 18838386 and 10 more]; SUPT20H (IntAct/CORUM) [PMID 11564863, 14681455, 15115762, 18206972, 18250150, 18838386 and 10 more]; SUPT7L (IntAct/CORUM) [PMID 11564863, 14681455, 15115762, 18206972, 18250150, 18838386 and 10 more]; TADA1 (IntAct/CORUM) [PMID 11564863, 14681455, 15115762, 18206972, 18250150, 18838386 and 9 more]; TADA2A (IntAct/CORUM) [PMID 9674425, 9880483, 9885574, 10637607, 14681455, 17694077]; TADA2B (IntAct/CORUM) [PMID 11564863, 14681455, 15115762, 18206972, 18250150, 18838386 and 10 more]; TADA3 (IntAct/CORUM) [PMID 9603525, 9674425, 9880483, 9885574, 10373431, 10591645 and 22 more]; TAF10 (IntAct/CORUM) [PMID 9603525, 9674425, 9880483, 9885574, 10373431, 10591645 and 22 more]; TAF12 (IntAct/CORUM) [PMID 9603525, 9674425, 9880483, 9885574, 10373431, 10591645 and 21 more]; TAF13 (CORUM) [PMID 10591645]; TAF2 (IntAct/CORUM) [PMID 9603525, 10373431, 10591645, 11406595, 12601814, 14681455 and 4 more].
SUPT3H is in a complex with TAF4 (IntAct/CORUM) [PMID 9603525, 10373431, 10591645, 11406595, 12601814, 14681455 and 4 more]; TAF5 (IntAct/CORUM) [PMID 9603525, 10373431, 10591645, 11406595, 12601814, 14681455 and 4 more]; TAF5L (IntAct/CORUM) [PMID 9603525, 9674425, 9880483, 9885574, 10373431, 10591645 and 22 more]; TAF6 (IntAct/CORUM) [PMID 9603525, 10373431, 10591645, 11406595, 12601814, 14681455 and 4 more]; TAF6L (IntAct/CORUM) [PMID 9603525, 9674425, 9880483, 9885574, 10373431, 10591645 and 20 more]; TAF7 (IntAct/CORUM) [PMID 9603525, 10373431, 10591645, 11406595, 12601814, 14681455 and 4 more]; TAF9 (IntAct/CORUM) [PMID 9603525, 9674425, 9726987, 9880483, 9885574, 10373431 and 23 more]; TAF9B (CORUM) [PMID 15899866, 26468280]; TRRAP (IntAct/CORUM) [PMID 9603525, 9674425, 9880483, 9885574, 10373431, 10591645 and 22 more]; USP22 (IntAct/CORUM) [PMID 9603525, 10373431, 10591645, 11406595, 11564863, 14681455 and 14 more].